Organism: Homo sapiens
Source: miEAA, NPInter mature

microRNAs (27):
- hsa-miR-214-5p
- hsa-miR-34a-3p
- hsa-miR-342-3p
- hsa-miR-187-3p
- hsa-miR-140-3p
- hsa-miR-3064-3p
- hsa-miR-202-3p
- hsa-miR-215-5p
- hsa-miR-876-5p
- hsa-miR-449a
- hsa-miR-16-1-3p
- hsa-miR-497-3p
- hsa-miR-190b-5p
- hsa-miR-1251-5p
- hsa-miR-192-3p
- hsa-miR-3167
- hsa-miR-424-5p
- hsa-miR-449b-3p
- hsa-miR-190a-5p
- hsa-miR-339-5p
- hsa-miR-205-3p
- hsa-miR-34c-3p
- hsa-miR-448
- hsa-miR-15b-5p
- hsa-miR-195-3p
- hsa-miR-382-5p
- hsa-miR-186-3p

microRNA set: AP3S2
